Organism: Canis lupus familiaris
Source: Gene Ontology annotations
Aspect: biological process
Evidence codes: IEA electronic annotation

Genes annotated directly (1):
- AP3B1 (adaptor related protein complex 3 subunit beta 1): involved in, IEA

Further genes annotated to more specific terms (20):
HLA-DMA, DLA-DRB1, A0A8I3QCF9, IL10, HLA-DOA, CTSS, B2M, HLA-DQB2, A0A8I3P4A1, A0A8I3P6S7, CTSE, DLA-DQA1, A0A8I3Q620, A0A8I3QZI7, HLA-DMB, A0A8I3PB96, FCER1G, A0A8I3PTF6, PIKFYVE, LGMN

GO term: antigen processing and presentation of peptide antigen via MHC class II
The process in which an antigen-presenting cell expresses a peptide antigen on its cell surface in association with an MHC class II protein complex. The peptide antigen is typically, but not always, processed from a whole protein.
Identifier: GO:0002495
Synonyms: peptide antigen processing and presentation via MHC class II
Parent terms: is a antigen processing and presentation of peptide or polysaccharide antigen via MHC class II; is a antigen processing and presentation of peptide antigen
Child terms with annotated genes: peptide antigen assembly with MHC class II protein complex (14); antigen processing and presentation of exogenous peptide antigen via MHC class II (20)
